# increased histone H3-K4 trimethylation at centromere during vegetative growth

Organism: Schizosaccharomyces pombe
Source: PomBase single-locus phenotype annotations

A cellular process phenotype observed in the vegetative growth phase of the life cycle in which trimethylation of lysine at position 4 of histone H3 in centromeric regions occurs to a greater extent than normal.

Genes whose perturbation gives this phenotype (1):
- lid2 (Lid2 complex histone demethylase subunit Lid2): lid2-j (unknown, Not assayed or wild type, cell growth assay) PMID:18957202

Identifier: FYPO:0007338
Synonyms: increased centromeric histone H3-K4 trimethylation during vegetative growth; increased histone H3 K4 trimethylation at centromere; increased histone H3-K4 trimethylation at centromeric region; increased histone H3K4 trimethylation at centromere; increased histone H3K4me3 at centromere; increased histone lysine H3 K4 trimethylation at centromere
Parent terms: is a increased histone H3-K4 methylation at centromere during vegetative growth
